Disease: spermatogenic failure 28
Species: Saccharomyces cerevisiae S288C
Database: Alliance of Genome Resources disease annotations
Description: A spermatogenic failure characterized by nonobstructive azoospermia and a Sertoli cell-only phenotype in testes that has material basis in homozygous or compound heterozygous mutation in the FANCM gene on chromosome 14q21.2.
Identifier: DOID:0111916
Synonyms: SPGF28
Parent terms: is a autosomal recessive disease; is a spermatogenic failure
Evidence codes: IEA electronic annotation

Associated genes (1):
- MPH1 (3'-5' DNA helicase): implicated via orthology, IEA based on FANCM (Hsa)
